Gene set: main
Species: Homo sapiens
Database: Harmonizome dataset GeneRIF Biological Term Annotations
Set type: biological term
Association: gene-biological term associations from literature-supported statements describing functions of genes
Measurement: association by literature curation

Genes (506):
NEFL, TGFBR2, SLC1A3, HSPA1A, CDK1, IL6, CDH1, MAOA, MMP12, PIK3CG, CRHBP, KCNN4, SLC2A3, KLRK1, TNFRSF1A, DKK1, PTEN, MRC1, AGTR1, TMLHE, TAGLN, OLR1, WWC1, BMP2, TOP2A,
AGO2, ANXA5, BTC, APOBEC3G, ALDH1A2, ING1, XPO5, SP1, AR, HMOX1, ADIPOQ, SLC6A3, PTGS2, CTSD, NUCLEOLIN, TNRC6A, ADCYAP1R1, ERBB2, KCNJ12, VKORC1, APEX1, VDR, BPIFA1, SOX9, IL12A,
ITGAV, MDM2, ACE2, KCNJ2, CHIT1, INHA, GPT, AKR1C1, NOX1, EMILIN1, CRH, SLC2A8, PRKCQ, APOA1, NRG1, RNF103, DRD4, ABCG2, FABP4, MBL2, ABCB1, CLCN3, SAT1, NFE2L2, CHRNB4,
TLR1, SLC23A1, CHEK2, KISS1R, MEP1B, MTOR, GRIK2, AHCY, ACKR1, CAPN1, ACTN3, APAF1, CXCL12, PDE5A, CP, ATXN3, AMER1, SAG, SERPINA1, CDK4, MLH1, FGF1, RHOA, GOLGA4, SERPINC1,
IGFBP3, BDNF, CCL2, NLRP3, ARHGAP26, AS3MT, KCNJ11, SERPINH1, ATP2B1, SLCO1B1, SHBG, REN, KCNJ1, POU2F3, FOXG1, CD4, HABP2, TSHR, PRKCD, CEACAM3, ATP7A, TMPRSS6, SP3, GRN, CTNND1,
IQCB1, NAT2, C9orf72, VEGFA, NOTCH3, POLI, ARID1A, NPHS1, BPI, FLT1, MAPT, MIR146A, GPER1, RETN, SOAT1, MALT1, GADD45A, CYP19A1, LPIN1, NPHS2, CYP3A4, JAK2, ABCA2, TBC1D25, DNM1L,
FUT2, LRP1, CACNA1A, BRCA2, CCL5, TOMM34, EPB41L3, MIR105-1, NKX6-1, CLDN7, TP73, TPH2, CYP24A1, BIRC5, IFNL3, TRIM21, CXCR4, LYN, CYP2C9, MMP9, PLK1, GIGYF2, MMP19, ZNF425, AIMP1,
CFI, SIRT1, SULT1A3, NBN, SKP2, AREG, CTSL, IL17A, CDK6, SNCA, NOS3, TLR4, NPPB, GHRH, MMP13, ADAM10, EDNRA, NR3C1, DNMT3A, MTHFR, RAI1, DICER1, FGFR3, KRAS, CTCFL,
GHSR, CYP1A2, APOE, SMS, ACE, MMP1, SMN1, EXOSC9, CLEC7A, UGT1A1, GLS, TRPM1, RNF11, TRPV6, HTR1B, RARRES2, CNR1, PRKCE, FXN, EGF, IDE, APC, CYP2E1, FADS2, BIRC2,
SIK2, FPR2, MAS1, RAN, EGFR, CENPW, SMOX, AGT, GNAQ, GSTP1, CRP, CDKN2B, CTNNB1, DAXX, TNFSF13B, CLIP2, FAAH, CD14, NRF1, CDKN2A, TP53, GTF2I, SLC23A2, KLK3, ABCA8,
ABCC8, TCF7L2, SCGB2A2, PML, NF1, TRPA1, PNLIPRP2, RUNX3, HGF, G6PD, GTF2IRD1, CLCN1, TNFSF10, ITPR2, FKRP, ATRIP, CHRNA4, PLAUR, VIP, MIR34A, HFE, EPO, MBNL1, DNMT3B, PALB2,
PDCD4, GZMB, SLC2A4, ABL1, ITLN1, FHIT, ESR2, ANXA6, BRAT1, SLC2A1, F13A1, POLH, TNNT2, TAP2, SLC6A4, SCD, TAC3, POMP, CDH13, TGFBI, TFAP2A, KNG1, CA2, KIT, DNMT1,
DRD2, OPTN, HOXD10, GNLY, GHRL, TFPT, AIP, PIAS3, SLC16A1, LRRK2, SLC25A42, CETP, NR3C2, CALCOCO2, PPARG, GJB3, ATM, MPST, VIM, PGK1, EXOSC10, CASP3, PKLR, CA9, DEFB1,
CYP4F3, PAX9, TERF1, EIF4E, CLDN1, ADORA2B, ENTPD5, SLC16A2, HAMP, MIR21, CRIPTO, NR0B1, PTPN11, SLC4A1, PON1, TEK, SLC25A29, CRHR1, ADAM17, DMD, COMT, F2RL1, ENTPD8, CYP11B2, F11,
IL6R, TARBP2, PSIP1, IFNL1, TFPI2, APP, CYP1B1, SPP1, CYP3A5, SF3B1, UCHL1, STUB1, CHRNA5, IFNG, DNAH5, RET, EP300, ECE1, PPARGC1A, F2, STAT4, COL4A5, AKT1, GLCE, TOMM40,
HAS1, IGF1, MME, SCN1A, SLC1A2, ATOX1, CARTPT, SLC12A2, CALR, RGS9, SERPINE1, SS18, GABBR1, TLR2, COX4I1, MEN1, NAMPT, MB, PARK7, ABCC6, PRNP, CDKN1B, FGFR1, PLA2G6, NES,
INHBB, CHRNA6, TTN, AMH, IL2, UGT1A9, BAX, GJA1, IKBKB, IRF8, SRY, OLFM4, LGALS7, TNFSF13, FIS1, MC4R, DAG1, LNPEP, BCL2L11, FGF2, HTRA2, VCAN, IL25, BCL2, MIR105-2,
SLC25A36, CCR5, KDR, CDKN1A, NCOA1, FOSL2, BIRC3, P2RX4, CDKL5, EPHA2, FADS1, RIT1, CYP7A1, TOR1AIP2, F3, KCNJ4, LDLR, ALB, FOXA2, STAT3, HSP90B1, IL1A, FMR1, FBL, GP1BA,
HTR2A, C5AR1, ADRA2B, MYB, NLRP12, SLC2A12, IRF5, JUN, FAS, SLC12A7, TGFB2, PRRT2, BRCA1, LCRB, CHI3L1, ADAMTS5, EFNA1, GRIA1, CEP290, HIF1A, NTRK2, ST6GALNAC2, OPRM1, SLC25A33, CAV1,
GRIA2, TFR2, MET, CSRP3, MVP, EREG, HLA-DRB1, CTSB, RELA, MSH2, FCGR3B, MMP2, ITGB1, BACE1, HLA-E, HSD11B2, MMP14, XIAP, CXCL10, MKI67, LEP, TIMP3, NQO1, TNF, UGT2B7,
FGFR4, TIMP1, TIMP2, DPP4, IL10, ALK
